Drug targets in DrugBank (Homo sapiens), drug, status and target genes

3-(BUTYLSULPHONYL)-PROPANOIC ACID (experimental): TPI1
5-fluorotryptophan (experimental): TPI1, GSTM1
N-Hydroxy-4-phosphonobutanamide (experimental): TPI1
Phosphoglycolohydroxamic Acid (experimental): TPI1
[2(Formyl-Hydroxy-Amino)-Ethyl]-Phosphonic Acid (experimental): TPI1
Pyrithiamine Pyrophosphate (experimental): TPK1
Thiamine (approved, nutraceutical): TPK1
Olsalazine (approved): TPMT, PTGS1, XDH
2-mercaptobenzothiazole (approved, experimental): TPO
Carbimazole (approved): TPO
Dextrothyroxine (approved): TPO, THRB, THRA
Methimazole (approved): TPO
Propylthiouracil (approved): TPO, DIO1
Triclosan (approved): TPO, NR1I2, PPARG, NR1I3, AR
1-(1'-{[3-(methylsulfanyl)-2-benzothiophen-1-yl]carbonyl}spiro[1-benzofuran-3,4'-piperidin]-5-yl)methanamine (experimental): TPSAB1
1-[1'-(3-phenylacryloyl)spiro[1-benzofuran-3,4'-piperidin]-5-yl]methanamine (experimental): TPSAB1
Lactoferrin (status not stated): TPSAB1
Pentamidine (approved): TPSAB1, TRDMT1
Amido Phenyl Pyruvic Acid (experimental): TPSB2
JNJ-27390467 (experimental): TPSB2
[4-(3-AMINOMETHYL-PHENYL)-PIPERIDIN-1-YL]-(5-PHENETHYL- PYRIDIN-3-YL)-METHANONE (experimental): TPSB2
3-Indolebutyric Acid (experimental): TRAC, TRBC1, B2M
S-palmitoyl-L-cysteine (experimental): TRAPPC1, TRAPPC6B, TRAPPC4, TRAPPC5, TRAPPC3, TRAPPC6A
Myristic acid (experimental): TRAPPC3, RCVRN, ECI2, CALM1, LY96, GUCA1A, PVR, INS, FKBP1A, PPP3CA, PPP3R1, ARF1, GM2A, HNF4A, CALM3, CALM2, TLR4, ARF6, PPARA, PKIA, ABL1, PRKACA, NCOA1
Protirelin (approved): TRHR
Butamben (approved, withdrawn): TRPA1, TRPV4, CACNG1, KCNJ1
Cinnamaldehyde (approved, experimental): TRPA1, TRPV3
Dibutylphthalate (experimental): TRPA1
Formaldehyde (approved): TRPA1
Gingerol (status not stated): TRPA1
Levomenthol (approved): TRPA1, TRPV3, TRPM8, CACNA1C, OPRK1
Methyl isocyanate (status not stated): TRPA1
Methyl salicylate (approved): TRPA1
Methylparaben (approved): TRPA1
Pyruvaldehyde (experimental): TRPA1, PLA2G1B
Daidzein (experimental): TRPC5, AKR1B1, ESRRA, ESR1, ESR2
Acoltremon (status not stated): TRPM8
Eucalyptol (experimental, nutraceutical): TRPM8
Geraniol (approved, experimental): TRPM8
Hydroxycitronellal (approved, experimental): TRPM8
